# PMC9820089-ijms-24-00552.nxml--DUB ZUP1

Organism: Homo sapiens
Source: Enrichr library Rummagene transcription factors
Set type: gene sets mined from supplementary tables of open-access papers
Resource: https://rummagene.com/

Genes (10):
- USP9X (ubiquitin specific peptidase 9 X-linked)
- USP28 (ubiquitin specific peptidase 28)
- PSMD7 (proteasome 26S subunit, non-ATPase 7)
- CYLD (CYLD lysine 63 deubiquitinase)
- PSMD14 (proteasome 26S subunit, non-ATPase 14)
- BAP1 (BRCA1 associated deubiquitinase 1)
- USP4 (ubiquitin specific peptidase 4)
- USP7 (ubiquitin specific peptidase 7)
- USP22 (ubiquitin specific peptidase 22)
- OTUB1 (OTU deubiquitinase, ubiquitin aldehyde binding 1)

Study: PMC9820089
